KRT33B (Homo sapiens): relations recorded in curated interaction databases

KRT33B interacts with ABI2 (IntAct/BioGRID) [PMID 25416956]; AIMP2 (IntAct/BioGRID) [PMID 32296183]; AQP1 (IntAct/BioGRID) [PMID 25416956]; ARFIP1 (IntAct/BioGRID) [PMID 32296183]; ATG9A (IntAct/BioGRID) [PMID 32296183]; BCL10 (IntAct/BioGRID) [PMID 17353931]; C1orf216 (IntAct/BioGRID) [PMID 32296183]; CCDC24 (IntAct/BioGRID) [PMID 32296183]; CCT5 (IntAct) [PMID 32814053]; CFTR (IntAct) [PMID 31324722]; CHAT (IntAct) [PMID 32814053]; CNNM3 (IntAct/BioGRID) [PMID 32296183]; COX5B (IntAct/BioGRID) [PMID 32296183]; CUL3 (IntAct/BioGRID) [PMID 21145461]; CYSRT1 (IntAct/BioGRID) [PMID 32296183]; DCAF6 (BioGRID) [PMID 33961781]; DDX24 (BioGRID) [PMID 35864588]; DES (IntAct/BioGRID) [PMID 32296183]; DMWD (IntAct) [PMID 32814053]; DTNB (IntAct/BioGRID) [PMID 32296183]; DUSP21 (IntAct/BioGRID) [PMID 32296183]; EFHD1 (BioGRID) [PMID 17353931]; EPPK1 (BioGRID) [PMID 33961781]; EPS15 (BioGRID) [PMID 19380743]; ESR2 (IntAct) [PMID 25604459].
KRT33B interacts with EZH2 (BioGRID) [PMID 36517590]; FAAP100 (BioGRID) [PMID 33961781]; FASLG (IntAct/BioGRID) [PMID 32296183]; FGFR3 (IntAct) [PMID 32814053]; FHIP1A (IntAct) [PMID 34882091]; FRS3 (IntAct/BioGRID) [PMID 32296183]; GABARAP (IntAct) [PMID 20562859]; GABARAPL2 (IntAct) [PMID 20562859]; GAN (BioGRID) [PMID 33961781]; GFAP (IntAct) [PMID 32814053]; GOLGA6L2 (IntAct/BioGRID) [PMID 32296183]; GRB2 (BioGRID) [PMID 19380743]; GSN (IntAct) [PMID 32814053]; GSTP1 (IntAct/BioGRID) [PMID 32296183]; HAPLN2 (IntAct/BioGRID) [PMID 32296183]; HDAC4 (IntAct/BioGRID) [PMID 32296183]; HEXIM1 (BioGRID) [PMID 29845934]; HGS (IntAct/BioGRID) [PMID 26871637, 32296183]; HOXA1 (IntAct/BioGRID) [PMID 32296183]; HRAS (IntAct) [PMID 32814053]; HTRA2 (IntAct) [PMID 32814053]; HTT (IntAct) [PMID 32814053]; ICA1 (IntAct/BioGRID) [PMID 17353931]; INCA1 (IntAct/BioGRID) [PMID 32296183]; INPP5K (BioGRID) [PMID 33961781].
KRT33B interacts with KDM1A (IntAct/BioGRID) [PMID 23455924, 32296183]; KIF1B (IntAct) [PMID 32814053]; KLC4 (IntAct/BioGRID) [PMID 32296183]; KLF11 (IntAct) [PMID 32814053]; KRT1 (IntAct/BioGRID) [PMID 25910212, 32296183]; KRT2 (IntAct/BioGRID) [PMID 32296183]; KRT3 (IntAct/BioGRID) [PMID 32296183]; KRT4 (IntAct/BioGRID) [PMID 25416956, 31515488, 32296183]; KRT6B (IntAct/BioGRID) [PMID 32296183]; KRT6C (IntAct/BioGRID) [PMID 32296183]; KRT71 (IntAct/BioGRID) [PMID 32296183]; KRT72 (IntAct/BioGRID) [PMID 32296183]; KRT75 (IntAct/BioGRID) [PMID 32296183]; KRT78 (IntAct/BioGRID) [PMID 32296183]; KRT79 (IntAct/BioGRID) [PMID 25416956, 31515488, 32296183]; KRT8 (IntAct/BioGRID) [PMID 32296183]; KRT80 (IntAct/BioGRID) [PMID 32296183]; KRT82 (IntAct/BioGRID) [PMID 32296183]; KRT83 (IntAct/BioGRID) [PMID 32296183]; KRT85 (IntAct/BioGRID) [PMID 32296183]; KRT86 (IntAct/BioGRID) [PMID 32296183]; LMO4 (IntAct/BioGRID) [PMID 32296183]; MB21D2 (BioGRID) [PMID 33961781]; MOS (IntAct/BioGRID) [PMID 32296183]; NDN (BioGRID) [PMID 32529326].
KRT33B interacts with NDUFV2 (IntAct) [PMID 32814053]; NEFL (IntAct) [PMID 32814053]; NEURL4 (IntAct) [PMID 29426014]; NF2 (IntAct) [PMID 32814053]; NLRP7 (BioGRID) [PMID 33838681]; NOS3 (IntAct) [PMID 32814053]; NUP54 (IntAct/BioGRID) [PMID 32296183]; NUP58 (IntAct/BioGRID) [PMID 32296183, 32814053]; OBSL1 (BioGRID) [PMID 24711643]; OTUD4 (IntAct/BioGRID) [PMID 19615732]; PATZ1 (IntAct/BioGRID) [PMID 32296183]; PLEKHJ1 (IntAct/BioGRID) [PMID 17353931]; PPP1R18 (IntAct/BioGRID) [PMID 32296183]; PPP2R2B (IntAct) [PMID 19156129]; PRPH (IntAct) [PMID 32814053]; PRPS1 (IntAct) [PMID 32814053]; PSMC4 (IntAct) [PMID 17353931]; RAB24 (IntAct) [PMID 20562859]; RAB26 (IntAct/BioGRID) [PMID 32296183]; RAMAC (IntAct/BioGRID) [PMID 32296183]; RNF11 (IntAct) [PMID 32814053]; RTP5 (IntAct/BioGRID) [PMID 32296183]; RUNX1T1 (IntAct/BioGRID) [PMID 32296183]; SCNM1 (IntAct/BioGRID) [PMID 32296183]; SGF29 (IntAct/BioGRID) [PMID 32296183].
KRT33B interacts with SHC3 (IntAct/BioGRID) [PMID 32296183]; SPRED1 (IntAct) [PMID 32814053]; UBR1 (BioGRID) [PMID 33961781]; USP15 (IntAct/BioGRID) [PMID 19615732]; USP2 (IntAct/BioGRID) [PMID 32296183]; VPS37C (IntAct/BioGRID) [PMID 32296183]; WFS1 (IntAct) [PMID 32814053]; YBEY (BioGRID) [PMID 33961781]; YWHAG (IntAct/BioGRID) [PMID 17353931]; ZBTB2 (BioGRID) [PMID 33961781]; ZER1 (BioGRID) [PMID 33961781]; ZNF639 (BioGRID) [PMID 33961781]; ZYG11B (BioGRID) [PMID 33961781].